Organism: Homo sapiens
Source: Harmonizome dataset GeneRIF Biological Term Annotations
Set type: biological term
Association: gene-biological term associations from literature-supported statements describing functions of genes
Measurement: association by literature curation

Genes (14):
- CALCOCO2 (calcium binding and coiled-coil domain 2)
- CXCL8 (C-X-C motif chemokine ligand 8)
- DCN (decorin)
- GSTA4 (glutathione S-transferase alpha 4)
- IDO1 (indoleamine 2,3-dioxygenase 1)
- IGF1 (insulin like growth factor 1)
- IL10 (interleukin 10)
- IL6 (interleukin 6)
- LCN2 (lipocalin 2)
- PRSS1 (serine protease 1)
- SFRP5 (secreted frizzled related protein 5)
- SLC6A4 (solute carrier family 6 member 4)
- TP53 (tumor protein p53)
- WNT5A (Wnt family member 5A)

Gene list: defensive
